microRNA set: labyrinthine layer development
Species: Mus musculus
Database: miEAA, miRPathDB GO Biological process mature

microRNAs (6):
- mmu-miR-201-5p
- mmu-miR-1960
- mmu-miR-152-3p
- mmu-miR-148b-3p
- mmu-miR-148a-3p
- mmu-miR-125b-2-3p
